gamma-aminobutyric acid signaling pathway
Macaca mulatta, Gene Ontology annotations

The series of molecular signals generated by the binding of gamma-aminobutyric acid (GABA, 4-aminobutyrate), an amino acid which acts as a neurotransmitter in some organisms, to its receptor on the surface of a target cell.

Identifier: GO:0007214
Synonyms: 4-aminobutanoate signaling pathway; 4-aminobutanoate signalling pathway; 4-aminobutyrate signaling pathway; 4-aminobutyrate signalling pathway; GABA signaling pathway; GABA signalling pathway
Parent terms: is a cell-cell signaling
Aspect: biological process
Evidence codes: IBA biological aspect of ancestor; IEA electronic annotation

Genes annotated directly (3):
- SHISA7 (shisa family member 7): involved in, IBA; IEA
- GABBR1 (gamma-aminobutyric acid type B receptor subunit 1): involved in, IBA; IEA
- GABBR2 (gamma-aminobutyric acid type B receptor subunit 2): involved in, IBA; IEA

Genes annotated directly: involved in, IEA (13):
GABRA1 GABRA2 GABRA3 GABRA4 GABRA5 GABRA6 GABRB1 GABRB2 GABRB3 GABRD GABRG1 GABRG2 GABRG3

Genes annotated directly: involved in, IBA (4):
GNAI2, GPR156, PLCL1, PLCL2
